Organism: Danio rerio
Source: FishEnrichr library GO Biological Process GeneRIF
Set type: genes linked to the term through PubMed papers that mention both

Genes (14):
frzb, akt1, and1, smad2, tdgf1, wnt5b, wls, gpc4, wnt9a, bptf, tgfb2, wnt4, foxi1, map1b

Gene set: ectoderm formation (GO:0001705)
